involuntary movements
Homo sapiens, Harmonizome dataset HPO Gene-Disease Associations

Involuntary contractions of muscle leading to involuntary movements of extremities, neck, trunk, or face. (Human Phenotype Ontology, HP_0004305)

Link: http://compbio.charite.de/hpoweb/showterm?id=HP:0004305
Set type: phenotype
Association: gene-phenotype associations by mapping disease genes to disease phenotypes
Measurement: association by data aggregation

Genes (210):
GOSR2, ELN, SMPD1, MT-TS2, OCRL, AUH, FTL, MT-TL1, SUCLA2, MMUT, PSEN1, XPA, MT-TQ, ADCY5, ST3GAL5, PNPT1, PTS, RFC2, CLN3, CASR, SOD1, ATP1A3, ANO10, MT-TW, PNPLA2,
DRD2, MT-CO2, CLN8, NDE1, GNAO1, TPP1, MECP2, PNKD, GNA11, TBC1D24, SLC52A2, GAMT, SPR, KCNQ3, RNASET2, KIF1C, PDHA1, ATXN1, PFN1, SCN2A, AMT, MT-CO3, GRIA3, ELOVL4, VRK1,
PGAP3, GBA1, GCH1, TBP, PPT1, FBXO38, PLP1, STAMBP, SLC6A5, CNTN2, MT-ND4, HSPB1, FOXG1, MT-ND6, POMGNT1, GCSH, TRAPPC11, SUOX, SERPINI1, NAGA, SLC20A2, OPTN, DDC, GTF2IRD1, SC5D,
BSCL2, MOCS2, KCNMA1, HEXB, NHLRC1, SCN4A, APTX, ATN1, PSAP, NKX2-1, INPP5E, UQCRQ, MOCS1, FARS2, CP, MT-ND5, CHMP1A, NDP, BAZ1B, SLC52A3, TWNK, SLC17A5, ERCC6, GLDC, MT-CO1,
ACAT2, NGLY1, GLA, SDHAF1, OPA3, BRAT1, HCFC1, PNPO, TFG, SDHA, CYP27A1, GPHN, LIMK1, NOL3, AIFM1, BICD2, TYROBP, PIGN, CSTB, EPM2A, CDKL5, TSEN34, SGCE, KCND3, GTF2I,
PLA2G6, CLIP2, ADA2, MT-TS1, SLC6A3, LRSAM1, SLC2A1, HPRT1, GLRA1, CHMP2B, MT-ND1, TUBB4A, ARX, PRRT2, SH3TC2, NME1, AR, TSEN54, CTDP1, CLN5, PDGFB, CLN6, SMN1, SETX, COQ8A,
ATP13A2, POLG, NEU1, PTCH1, RMND1, ATP7A, QDPR, ATXN3, HSPD1, GLYCTK, HSD17B10, ERCC2, MT-TH, VPS13A, SLC46A1, ASAH1, TREM2, ALDH18A1, SLC16A2, CPLANE1, GLRB, DNAJC5, TH, SCARB2, UBA1,
TSEN2, ADSL, VCP, TBL2, MRE11, ARSA, GJC2, TAF1, GCDH, JPH3, AFG3L2, ATXN7, TSPYL1, ACO2, AP1S2, ATP1A2, THAP1, HTT, KCNQ2, FUS, MT-TF, NUP62, DLAT, CEP126, DCAF17,
PRNP, NOP56, ADRA2B, HINT1, APP, ATM, ATXN2, FBXL4, VAPB, PANK2
